Organism: Homo sapiens
Source: Enrichr library ARCHS4 TFs Coexp
Set type: genes whose expression correlates most with the named gene across public RNA-seq samples
Resource: http://amp.pharm.mssm.edu/archs4

Genes (299):
AAK1, ABI2, AC138517.6, ACSL6, ADAM22, ADAMTSL3, ADGRB3, AGBL4, AJAP1, AKAP11, AKAP5, AKAP6, AKT3, ALG11, ANK2, ANK3, ANKS1B, ANO3, AP4S1, APC, ARHGEF9, ARPP19, ASB3, ASPA, ASTN2,
ATP1B1, ATP8A1, ATP9A, ATP9B, BLOC1S6, C2orf81, C2orf92, C4orf36, C4orf50, CA5A, CACNB4, CADM2, CADPS, CAMK2A, CCDC122, CCDC144A, CCDC30, CDKL5, CDR1, CDS2, CEP126, CFAP54, CFAP69, CFAP92, CHN1,
CLVS2, CNDP1, CNKSR2, CNTN1, CPE, CPEB3, CSMD1, CSRNP3, CTC-281F24.3, CTD-2554C21.2, CYB5R5, CYP46A1, DGKB, DGKH, DGKI, DIRAS2, DLG2, DLGAP1, DLGAP2, DNAJC6, DNM3, DOCK3, DPP6, DTNA, DZIP3,
EFCAB6, EIF4E, EML6, EPHA6, EXOSC6, FAM135B, FAM169A, FAM221A, FAM228B, FAM241A, FAM47E, FAT3, FAXC, FBXL20, FGF13, FRK, FRMPD4, FRRS1L, FSIP2, FTO, FUT9, GABRA1, GABRA4, GABRB3, GABRG1,
GAD2, GALR1, GFOD1, GLB1L3, GPR12, GPR155, GPR158, GPRASP3, GRIA2, GRIA3, GRIN2A, GRIN2B, GRM5, GSTO2, GUCY1A2, GXYLT1P3, HACE1, HCN1, HECW1, HNRNPA1P54, HYDIN2, HYKK, IDS, INTU, KALRN,
KCNA1, KCNA2, KCNA4, KCNB1, KCNC2, KCNH1, KCNH5, KCNMA1, KCNS2, KCNV1, KCTD16, KIAA1328, KIAA1549L, KIF1B, KIF3A, KIF6, KSR2, LCLAT1, LDHAL6CP, LIN7C, LONRF2, LRP1B, LRRC7, LRRTM4, MAGI2,
MAP2, MAPK10, MAS1, MCF2L2, MGAT4C, MICU3, MIGA1, MIPOL1, MORC4, MRPL42, MRTFB, MTMR7, MTR, MTURN, MYO5A, MYT1L, NALCN, NANOG, NAPB, NAPG, NBEA, NECAB1, NEGR1, NPAP1, NPFFR1,
NTRK3, ODF2L, OLA1P2, OLA1P3, OPCML, OPRM1, PAK3, PALS2, PCDH9, PCDHB1, PCLO, PDZD2, PEG3, PEX5L, PGBD4, PIAS2, PKD1L2, PLCB1, PNMA2, PPM1L, PPP1R9A, PPP2R2B, PREPL, PREX2, PRKACB,
PSD3, PTPN4, PTPRD, PURA, RAB3B, RAB3C, RALGAPA1, RANBP3L, RAPGEF5, RASGRF2, REPS2, RGPD5, RGPD6, RGS7BP, RIC3, RIMS1, RIMS2, RORB, RP11-111M22.2, RP11-307A17.2, RP11-347C12.3, RP11-47I22.4, RP5-1000K24.2, RPAP2, RYR3,
SAMD12, SCAI, SCG3, SCG5, SCN1A, SCN2A, SCN3B, SCN8A, SGIP1, SHISA9, SLC1A2, SLC24A2, SLC25A16, SLC2A13, SLC30A8, SLC4A10, SLC7A14, SLC8A1, SLC9A7, SLITRK5, SNAP25, SNTG1, SPAG16, SPATA6L, SSTR2,
ST8SIA3, STXBP5L, SUZ12P1, SV2B, SYNE1, SYT1, SYT11, SYT16, TMEM106B, TMEM116, TMEM144, TMEM212, TMOD2, TNRC6B, TRIM2, TRMT9B, TSPYL1, TTBK2, TTC7B, TTLL7, TULP4, UBTFL11, UGT8, UNC13A, UNC13C,
UNC80, WDFY3, WDPCP, WDR17, WTIP, XPNPEP3, ZBTB20, ZBTB8B, ZC3H11D, ZDBF2, ZDHHC15, ZNF264, ZNF273, ZNF320, ZNF333, ZNF365, ZNF382, ZNF562, ZNF638, ZNF667, ZNF814, ZNF850, ZNF891, ZNF91

Gene list: ZNF483 human tf ARCHS4 coexpression
